# histone H4K5ac reader activity

Organism: Sus scrofa
Source: Gene Ontology annotations
Aspect: molecular function
Evidence codes: IEA electronic annotation

A histone reader that recognizes a histone H4 acetylated at lysine 5.

Genes annotated directly (2):
- BRD2 (bromodomain containing 2): enables, IEA
- BRD4 (bromodomain containing 4): enables, IEA

Identifier: GO:0140012
Parent terms: is a histone H4 reader activity
